GO Cellular Component Annotations 2025
Organism: Homo sapiens
Source: Harmonizome
curated annotations of genes with cellular components

alphav-beta3 integrin-PKCalpha complex: ITGAV, ITGB3, PRKCA
insulin-like growth factor binary complex: IGFBP6
  A complex of two proteins, which in animals is 50kDa and consists of the insulin-like growth factor (IGF) and one of the insulin-like growth factor binding protein-1 (IGFBP-1), -2 (IGFBP-2), -4 (IGFBP-4) and -6 (IGFBP-6). The complex plays a role in growth and development. (Gene Ontology, GO_0042568)
C/EBP complex: CEBPA, CEBPB
integrin alphaX-beta2 complex: ITGAX, ITGB2
  An integrin complex that comprises one alphaX subunit and one beta2 subunit. (Gene Ontology, GO_0034689)
activin responsive factor complex: FOXH1, SMAD2, SMAD4
  A transcriptionally active complex that binds to an activin response element (ARE) in the promoter of target genes, and is composed of two SMAD2 proteins, one SMAD4 protein and a Forkhead activin signal transducer (FAST) transcription factor. (Gene Ontology, GO_0032444)
integrin alphaL-beta2 complex: ITGAL, ITGB2
  An integrin complex that comprises one alphaL subunit and one beta2 subunit. (Gene Ontology, GO_0034687)
integrin alpha3-beta1 complex: ITGA3, ITGB1
  An integrin complex that comprises one alpha3 subunit and one beta1 subunit. (Gene Ontology, GO_0034667)
postsynaptic actin cytoskeleton: ACTN4, KPTN, MYH10, MYO9B, POTEF
Nkx-2.5 complex: NKX2-5
supraspliceosomal complex: ADAR, RBMX, UPF1
  Multicomponent complex of RNA and proteins that is composed of four active spliceosomes, termed native spliceosomes, connected to each other by the pre-mRNA. The supraspliceosome is the nuclear machine where the pre-mRNA processing takes place, like the 5'-end capping, 3'-end cleavage, splicing and editing. (Gene Ontology, GO_0044530)
transcription factor TFIIF complex: GTF2F1, GTF2F2
  A general transcription initiation factor which in humans consists of a heterodimer of an alpha and a beta subunit. Helps recruit RNA polymerase II to the initiation complex and promotes translation elongation. (Gene Ontology, GO_0005674)
migrasome: EPCIP, PKD1, PRKD2
mRNA cleavage stimulating factor complex: CSTF1, CSTF3
  A protein complex required for mRNA cleavage but not for poly(A) addition. (Gene Ontology, GO_0005848)
super elongation complex: AFF1, AFF2, AFF3, AFF4
MPP7-DLG1-LIN7 complex: DLG1, LIN7A, LIN7B, LIN7C, MPP7
  A heterotrimeric protein complex formed by the association of MMP7, DLG1 and either LIN7A or LIN7C; regulates the stability and localization of DLG1 to cell junctions. (Gene Ontology, GO_0097025)
uniplex complex: MCU, MCUB, MICU1, MICU2, MICU3, SMDT1
  A calcium channel complex in the mitochondrial inner membrane capable of highly-selective calcium channel activity. Its components include the EF-hand-containing proteins mitochondrial calcium uptake 1 (MICU1) and MICU2, the pore-forming subunit mitochondrial calcium uniporter (MCU) and its paralog MCUb, and the MCU regulator EMRE. (Gene Ontology, GO_1990246)
elongin complex: ELOA, ELOB, ELOC
  A transcription elongation factor complex that suppresses RNA polymerase II pausing, and may act by promoting proper alignment of the 3'-end of nascent transcripts with the polymerase catalytic site. Consists of a transcriptionally active Elongin A subunit (abut 100 kDa)and two smaller Elongin B (about 18 kDa) and Elongin C (about 15 kDa)subunits. (Gene Ontology, GO_0070449)
microvesicle: DEFB1, DEFB106A, PPFIA3
tenascin complex: TNN, TNNC1, TNR, TNXB
outer dense fiber: CIMAP1A, FLACC1, ODF1, TMEM232
  Structure or material found in the flagella of mammalian sperm that surrounds each of the nine microtubule doublets, giving a 9 + 9 + 2 arrangement rather than the 9 + 2 pattern usually seen. These dense fibers are stiff and noncontractile. (Gene Ontology, GO_0001520)
P-TEFb complex: CCNT1, CDK9
ISGF3 complex: IRF9, STAT1, STAT2
Rad6-Rad18 complex: RAD18
NatC complex: NAA30, NAA35, NAA38
  A conserved complex that catalyzes the transfer of an acetyl group to the N-terminal residue of a protein acceptor molecule that has a Met-Ile, Met-Leu, Met-Trp, or Met-Phe N-terminus. In Saccharomyces the complex includes Mak3p, Mak10p, and Mak31p. (Gene Ontology, GO_0031417)
WICH complex: BAZ1B, SMARCA5
  An ISWI complex that contains an ATPase subunit of the ISWI family (specifically SNF2H in mammals, which contain two ISWI homologs) and WSTF (Williams Syndrome Transcription Factor). WICH plays roles in regulation of RNAP I and III transcription and in DNA replication and repair. (Gene Ontology, GO_0090535)
CKM complex: CCNC, CDK19, CDK8, MED12, MED13
CERF complex: CECR2, LUZP1, SMARCA1
  An ISWI complex that contains an ATPase subunit of the ISWI family (specifically SNF2L in mammals, which contain two ISWI homologs) and a CECR2 homolog. In mammals, CERF is involved in regulation of transcription from RNA polymerase II promoters. (Gene Ontology, GO_0090537)
CHRAC: BAZ1A, CHRAC1, POLE3, SMARCA5
  An ISWI complex that contains an ATPase subunit of the ISWI family (SNF2H in mammals, Isw2 in S. cerevisiae), an ACF1 homolog, and additional small histone fold subunits (generally two of these, but Xenopus has only one and some additional non-conserved subunits). CHRAC plays roles in the regulation of RNA polymerase II transcription and in DNA replication and repair. (Gene Ontology, GO_0008623)
LUBAC complex: RBCK1, RNF31, SHARPIN
  A ubiquitin ligase complex that catalyzes linear head-to-tail polyubiquitin conjugation on its targets. In human the complex consists of RBCK1, RNF31 and SHARPIN, and has an MW of approximately 600 kDa, suggesting a heteromultimeric assembly of its subunits. LUBAC stands for Linear Ubiquitin Chain Assembly Complex. (Gene Ontology, GO_0071797)
NatB complex: NAA20, NAA25
  A conserved complex that catalyzes the transfer of an acetyl group to the N-terminal residue of a protein acceptor molecule that has a Met-Glu, Met-Asp, Met-Asn, or Met-Met N-terminus. In Saccharomyces the complex includes Nat3p and Mdm20p. (Gene Ontology, GO_0031416)
